Organism: Homo sapiens
Source: Harmonizome dataset DisGeNET Gene-Phenotype Associations
Set type: phenotype
Association: gene-phenotype associations curated from genetic association studies
Measurement: genetic association by data aggregation from genome-wide association and other genetic association studies

Genes (14):
CTSF, SPG21, TYROBP, DNMT1, ST3GAL3, PIEZO2, PSEN1, HADHB, DPM2, ALDH18A1, HADHA, GM2A, MAPT, JPH3

Set: Primitive Reflex
Link: https://www.disgenet.org/browser/0/1/0/C0422895
